Organism: Candida albicans SC5314
Source: Gene Ontology annotations
Aspect: molecular function
Evidence codes: IMP mutant phenotype

Genes annotated directly (1):
- GPC1: enables, IMP PMID:38072057

GO term: glycero-3-phosphocholine acyltransferase activity
Catalysis of the reaction:acyl-CoA + glycerophosphocholine = CoA + 1-acyl-sn-glycero-3-phosphocholine.
Identifier: GO:0106158
Synonyms: glycerophosphocholine O-acyltransferase activity; GPACT activity
Parent terms: is a acyltransferase activity, transferring groups other than amino-acyl groups
